# GMNN

Organism: Homo sapiens
Source: Harmonizome dataset NURSA Protein-Protein Interactions
Set type: interacting protein
Association: protein-protein associations by co-occurrence of proteins in complexes recovered using IP-MS
Measurement: protein complex by immuno-precipitation followed by mass spectrometry

geminin, DNA replication inhibitor. This gene encodes a protein that plays a critical role in cell cycle regulation. The encoded protein inhibits DNA replication by binding to DNA replication factor Cdt1, preventing the incorporation of minichromosome maintenance proteins into the pre-replication complex. The encoded protein is expressed during the S and G2 phases of the cell cycle and is degraded by the anaphase-promoting complex during the metaphase-anaphase transition. Increased expression of this gene may play a role in several malignancies including colon, rectal and breast cancer. Alternatively spliced transcript variants have been observed for this gene, and two pseudogenes of this gene are located on the short arm of chromosome 16. [provided by RefSeq, Oct 2011] (NCBI Entrez Gene Database, 51053)

Genes (3):
- CDT1 (chromatin licensing and DNA replication factor 1)
- ACLY (ATP citrate lyase)
- EXOSC3 (exosome component 3)

Link: http://www.ncbi.nlm.nih.gov/gene/51053
